# COV504

Organism: Homo sapiens
Source: Enrichr library DepMap CRISPR GeneDependency CellLines 2023
Set type: genes whose CRISPR knockout reduces the fitness of a cancer cell line
Resource: https://depmap.org/

Genes (332):
AAAS, AARS2, ADAT3, ADSS2, AIFM1, AKR1B15, ALDH18A1, ALG8, AMY2A, ANKRD52, ANKRD65, AQP12B, AQP7, ARF1, ARHGAP11A, ARHGEF7, ARID2, ARMH3, ARPC2, ASNS, ATIC, ATP5MC1, ATP5ME, ATP5MG, ATXN10,
ATXN7L3, B3GAT3, BAP1, BBLN, BCAR3, BCS1L, BET1, BRI3, BRK1, C19orf25, C3orf38, C9orf78, CA5A, CADM4, CAMLG, CBLL1, CCDC6, CCNT1, CDK6, CENPX, CEP131, CERT1, CHST8, CHTF8, CKS2,
COA5, COASY, COG2, COG4, COG5, COG6, COG7, COIL, COQ2, COX10, COX5B, COX6C, COXFA4, CREBBP, CRK, CTAGE9, CUL2, CWC25, CYB561D1, CYC1, CYFIP1, DDX1, DHX30, DIAPH1, DICER1,
DLD, DLST, DNAJC19, DOLK, DPM1, DPM3, DPY19L2, DROSHA, DSCC1, EAF1, EEFSEC, EIF5AL1, ELMO2, ESCO2, EXOC4, EXOC8, EXTL3, FAF2, FCHO2, FERMT2, FGFR1, FGFR1OP2, FLII, FOSL1, FOXD4L5,
FOXO3, FPGS, GART, GATAD2A, GET1, GET4, GGNBP2, GNPNAT1, GOLGA6B, GOLGA6L6, GPAT2, GPATCH1, GPI, GSDMA, GTF3C6, H2AC7, H2AC8, H2BC26, H3-4, H4C1, HOXB9, HSD17B12, IBA57, ID1, IDH3A,
IFRD2, IGF1R, ILK, IMPDH2, ITGAV, ITGB5, JUN, KATNB1, KCNJ9, KDM8, KDSR, KLF16, KMT2A, KRAS, KRTAP4-9, KRTAP5-3, KRTCAP2, LAGE3, LDB1, LEMD2, LGALS9, LIAS, LLPH, LMNA, LRRC37A3,
LSM12, MANF, MAP1LC3B, MAPK1, MARK2, MBTPS2, MCMBP, MED7, MEN1, METTL1, MIOS, MMACHC, MPDU1, MPRIP, MRE11, MRPL11, MRPL12, MRPL16, MRPL19, MRPL24, MRPL28, MRPL46, MRPS15, MRPS17, MRPS25,
MRPS27, MRPS35, MTHFD1, MTRF1L, MXRA7, NAA35, NAF1, NAMPT, NCKAP1, NCOA4, NDE1, NDUFA13, NDUFA8, NDUFB4, NDUFB8, NFKBIE, NKAPD1, NME2, NMNAT1, NPB, NR2C2AP, NSMCE1, NSMCE2, NUP35, NUP58,
NUTM2A, OR8I2, OST4, PABIR1, PCNX3, PDCL, PDCL3, PFAS, PGM3, PI4KB, PIGL, PKN2, PMVK, POC1A, POLE3, POLE4, POLR1G, POT1, PPA2, PPP6C, PRDM10, PRDX2, PRKRIP1, PSTK, PTAR1,
PTK2, PXN, RAB10, RAB5C, RAB6A, RANBP1, RANBP3, RBM10, RBSN, RDM1, RELA, REV3L, RFC1, RFK, RGP1, RHOA, RICTOR, RILP, RIPK3, RNF123, RNF168, ROGDI, RPIA, RSAD1, RSPH9,
RSRC2, RTRAF, RTTN, SCAF1, SEC62, SEPHS2, SEPSECS, SFTA2, SHOC2, SIGLEC11, SLC10A7, SLC25A10, SLC25A26, SLC27A3, SLC3A2, SLC4A7, SLC6A17, SLC7A5, SLMAP, SMIM3, SNRNP48, SOS1, SOWAHC, SPMAP1, SPTLC2,
SPTSSA, SSBP3, SSR1, SSR2, STARD7, STRIP1, TACC3, TBC1D10C, TBL1XR1, TEAD4, TGFBRAP1, TIPARP, TKT, TLN1, TM9SF2, TMEM11, TMSB10, TNKS, TNPO1, TOR2A, TOX4, TPRKB, TRAPPC13, TRIM43, TRMT61A,
TSFM, TSLIG3B, TSPYL5, TUBB4B, TXNRD1, UBE2G2, UBE2S, UBE2V1, UNC50, UQCR11, USP18, UTP14A, UXS1, VCL, VEZT, VPS36, VPS45, VPS52, VPS54, VTI1B, WDR62, WWTR1, XYLT2, YIPF3, YTHDF2,
ZC3H13, ZFP36L1, ZFX, ZNF143, ZNF468, ZNF593, ZNHIT1
